Gene set: Uridine 5'-monophosphate (HMDB00288)
Species: Homo sapiens
Database: Enrichr library HMDB Metabolites
Set type: enzymes and proteins linked to a metabolite
Resource: http://www.hmdb.ca/downloads

Genes (26):
CANT1, DKFZP761J1915, DPAGT1, ENPP1, ENPP3, ENTPD1, ENTPD3, ENTPD4, ENTPD5, ENTPD8, GNPTAB, ITPA, LOC129607, NT5C, NT5C1A, NT5C1B, NT5C2, NT5C3A, NT5M, NUDT14, NUDT2, UCK1, UCK2, UCKL1, UMPS,
UPRT
